Organism: Homo sapiens
Source: Enrichr library Enrichr Users Contributed Lists 2020
Set type: gene lists contributed by users
Resource: https://maayanlab.cloud/Enrichr

Down-regulated or lower (28):
- SUMO2 (small ubiquitin like modifier 2)
- PTTG1 (PTTG1 regulator of sister chromatid separation, securin)
- DEK (DEK proto-oncogene)
- RPA3 (replication protein A3)
- UQCRQ (ubiquinol-cytochrome c reductase complex III subunit VII)
- AGR2 (anterior gradient 2, protein disulphide isomerase family member)
- HIGD1A (HIG1 hypoxia inducible domain family member 1A)
- PTTG3P (pituitary tumor-transforming 3, pseudogene)
- DYNLL1 (dynein light chain LC8-type 1)
- RPL36A (ribosomal protein L36a)
- NUCB2 (nucleobindin 2)
- TMSB10 (thymosin beta 10)
- NDUFA12 (NADH:ubiquinone oxidoreductase subunit A12)
- MGST3 (microsomal glutathione S-transferase 3)
- SCOC (short coiled-coil protein)
- NDUFA8 (NADH:ubiquinone oxidoreductase subunit A8)
- GSTP1 (glutathione S-transferase pi 1)
- RPL36AL (ribosomal protein L36a like)
- RBX1 (ring-box 1)
- PRDX3 (peroxiredoxin 3)
- POLR2F (RNA polymerase II, I and III subunit F)
- ANAPC13 (anaphase promoting complex subunit 13)
- DUSP23 (dual specificity phosphatase 23)
- TMCO1 (transmembrane and coiled-coil domains 1)
- TSPAN13 (tetraspanin 13)
- COX7B (cytochrome c oxidase subunit 7B)
- PTTG2 (pituitary tumor-transforming 2)
- HSPE1 (heat shock protein family E (Hsp10) member 1)

Gene set: LDE225-UP SARS-COV-2-S1-1
